Organism: Dictyostelium discoideum
Source: Gene Ontology annotations
Aspect: cellular component
Evidence codes: IBA biological aspect of ancestor

Genes annotated directly (2):
- bre1 (RING zinc finger-containing protein): part of, IBA
- rad6 (ubiquitin-conjugating enzyme E2): part of, IBA

GO term: HULC complex
A ubiquitin ligase complex that contains two RING finger proteins, which have ubiquitin ligase activity, in addition to a protein with ubiquitin-conjugating enzyme activity; catalyzes the ubiquitination of histone H2B at lysine 119 (or the equivalent residue). In Schizosaccharomyces the subunits are Rhp6, Shf1, Brl2/Rfp1 and Brl1/Rfp2.
Identifier: GO:0033503
Parent terms: is a ubiquitin ligase complex; is a ubiquitin conjugating enzyme complex; part of chromatin
